# macrophage activation involved in immune response

Organism: Danio rerio
Source: Gene Ontology annotations
Aspect: biological process
Evidence codes: IBA biological aspect of ancestor; IEA electronic annotation; IMP mutant phenotype

A change in morphology and behavior of a macrophage resulting from exposure to a cytokine, chemokine, cellular ligand, or soluble factor, leading to the initiation or perpetuation of an immune response.

Genes annotated directly (5):
- syk (spleen tyrosine kinase): involved in, IBA
- spi1b (Spi-1 proto-oncogene b): involved in, IMP PMID:21390204
- sbno2a (strawberry notch homolog 2a): involved in, IEA
- sbno2b (strawberry notch homolog 2b): involved in, IEA
- cxcr3.2 (C-X-C motif chemokine receptor 3, tandem duplicate 2): acts upstream of or within, IMP PMID:25573892

Identifier: GO:0002281
Synonyms: macrophage polarization involved in immune response
Parent terms: is a leukocyte activation involved in immune response; is a macrophage activation; part of myeloid cell activation involved in immune response
